# ceramide catabolic process

Organism: Homo sapiens
Source: Harmonizome dataset GO Biological Process Annotations 2023
Set type: biological process
Association: gene-biological process associations from curated gene annotations
Measurement: association by literature curation

The chemical reactions and pathways resulting in the breakdown of ceramides, any N-acetylated sphingoid. (Gene Ontology, GO_0046514)

Genes (16):
- ACER1 (alkaline ceramidase 1)
- GBA3 (glucosylceramidase beta 3 (gene/pseudogene))
- NEU3 (neuraminidase 3)
- ACER3 (alkaline ceramidase 3)
- CEL (carboxyl ester lipase)
- NEU2 (neuraminidase 2)
- GLA (galactosidase alpha)
- NEU4 (neuraminidase 4)
- ASAH1 (N-acylsphingosine amidohydrolase 1)
- LCT (lactase)
- NEU1 (neuraminidase 1)
- HEXB (hexosaminidase subunit beta)
- ASAH2 (N-acylsphingosine amidohydrolase 2)
- GM2A (ganglioside GM2 activator)
- ACER2 (alkaline ceramidase 2)
- HEXA (hexosaminidase subunit alpha)

Link: http://amigo.geneontology.org/amigo/term/GO_0046514
